Set: PMC2841246__F4
Species: Homo sapiens
Database: Harmonizome dataset PFOCR Pathway Figure Associations 2023
Description: COX-2 inhibitors on apoptosis (Pathway Figure Optical Character Recognition, )
Study: PMC2841246
Link: https://pfocr.wikipathways.org/figures/PMC2841246__F4.html
Set type: pathway

Genes (7):
CASP9 FADD BAD BID DIABLO BAX CASP3
